Organism: Bos taurus
Source: Gene Ontology annotations
Aspect: molecular function
Evidence codes: IEA electronic annotation

Genes annotated directly (1):
- SLC36A4 (solute carrier family 36 member 4): enables, IEA

GO term: L-tryptophan transmembrane transporter activity
Enables the transfer of L-tryptophan from one side of a membrane to the other. Tryptophan is 2-amino-3-(1H-indol-3-yl)propanoic acid.
Identifier: GO:0015196
Synonyms: L-tryptophan permease activity
Parent terms: is a aromatic amino acid transmembrane transporter activity; is a L-amino acid transmembrane transporter activity
